GO term: protein-disulfide reductase activity
Species: Arabidopsis thaliana
Database: Gene Ontology annotations
Description: Catalysis of the reaction: a protein with reduced sulfide groups = a protein with oxidized disulfide bonds.
Identifier: GO:0015035
Synonyms: peptide disulfide oxidoreductase activity; peptide disulphide oxidoreductase activity; protein disulfide oxidoreductase activity; protein disulfide-oxidoreductase activity; protein disulphide oxidoreductase activity
Parent terms: is a disulfide oxidoreductase activity; is a catalytic activity, acting on a protein
Child terms with annotated genes: flavin-dependent sulfhydryl oxidase activity (5); protein-disulfide reductase [NAD(P)H] activity (13)
Aspect: molecular function
Evidence codes: IBA biological aspect of ancestor; IDA direct assay; IEA electronic annotation

Genes annotated directly (8):
- AT1G24095 (Putative thiol-disulfide oxidoreductase DCC): enables, IEA
- AT1G52590 (Putative thiol-disulfide oxidoreductase DCC): enables, IEA
- AT5G50100 (Putative thiol-disulfide oxidoreductase DCC): enables, IDA PMID:28724620; IEA; IBA
- ERO1 (endoplasmic reticulum oxidoreductins 1): enables, IDA PMID:31138621; IEA; IBA
- ERO2 (endoplasmic reticulum oxidoreductins 2): enables, IDA PMID:31138621; IEA; IBA
- TRX z (Thioredoxin z): enables, IDA PMID:20511297; IEA
- TY1 (thioredoxin Y1): enables, IDA PMID:15531707; IEA; IBA
- ty2 (thioredoxin Y2): enables, IDA PMID:15531707; IEA; IBA

Genes annotated directly: enables, IEA; IBA (7):
- THM1 (thioredoxin M-type 1)
- ATHM2 (Thioredoxin superfamily protein)
- ATTRX4 (Thioredoxin superfamily protein)
- TRX2 (thioredoxin 2)
- TRX1 (thioredoxin H-type 1)
- TRX-M4 (thioredoxin M-type 4)
- MIA40 (Cox19-like CHCH family protein)

Genes annotated directly: enables, IBA (18):
- AT1G52990 (thioredoxin family protein)
- AT3G56420 (Thioredoxin superfamily protein)
- AT4G12170 (Thioredoxin superfamily protein)
- AT4G32580 (Thioredoxin superfamily protein)
- CXXS1 (C-terminal cysteine residue is changed to a serine 1)
- CXXS2 (C-terminal cysteine residue is changed to a serine 2)
- PDIL2-2 (PDI-like 2-2)
- PDIL2-3 (PDI-like 2-3)
- TH7 (thioredoxin H-type 7)
- TH8 (thioredoxin H-type 8)
- TH9 (thioredoxin H-type 9)
- THX (thioredoxin X)
- TO1 (thioredoxin O1)
- TO2 (thioredoxin O2)
- TRX3 (thioredoxin 3)
- TRX5 (thioredoxin H-type 5)
- TRXF1 (thioredoxin F-type 1)
- TRXF2 (thioredoxin F2)

Further genes annotated to more specific terms (15):
- AT1G60420 (DC1 domain-containing protein)
- AT5G42850 (Thioredoxin superfamily protein)
- YUC6 (Flavin-binding monooxygenase family protein)
- QSOX2 (quiescin-sulfhydryl oxidase 2)
- AT4G31240 (protein kinase C-like zinc finger protein)
- NTRB (NADPH-dependent thioredoxin reductase B)
- NTRC (NADPH-dependent thioredoxin reductase C)
- SELT (SELT-like protein precursor)
- GR (glutathione reductase)
- EDA3 (DnaJ/Hsp40 cysteine-rich domain superfamily protein)
- GR1
- Erv1 (Erv1/Alr family protein)
- AT5G15802 (chaperone)
- NTRA (NADPH-dependent thioredoxin reductase A)
- QSOX1 (quiescin-sulfhydryl oxidase 1)
